Set: glucosamine-containing compound metabolic process (GO:1901071)
Species: Danio rerio
Database: FishEnrichr library GO Biological Process 2018
Set type: genes annotated to a Gene Ontology biological process

Genes (11):
- chst1 (carbohydrate sulfotransferase 1)
- chst2a (carbohydrate sulfotransferase 2a)
- chst2b (carbohydrate sulfotransferase 2b)
- chst3a (carbohydrate sulfotransferase 3a)
- chst3b (carbohydrate sulfotransferase 3b)
- chst6 (carbohydrate sulfotransferase 6)
- chst7 (carbohydrate sulfotransferase 7)
- mgat3a (beta-1,4-mannosyl-glycoprotein 4-beta-N-acetylglucosaminyltransferase a)
- mgat3b (beta-1,4-mannosyl-glycoprotein 4-beta-N-acetylglucosaminyltransferase b)
- renbp (renin binding protein)
- si:ch73-62b13
